Organism: Mus musculus
Source: CellMarker 2.0
Tissue: Blood
Condition: Chronic Myeloid Leukemia

Marker genes (3):
- Dpp4 (dipeptidylpeptidase 4): experiment (PMID 30514753)
- Il2ra (interleukin 2 receptor, alpha chain): reported as CD25; experiment (PMID 30514753)
- Il1rap (interleukin 1 receptor accessory protein): experiment (PMID 30514753)

Cell type: Hematopoietic stem cell, Blood, Chronic Myeloid Leukemia
Cell Ontology: CL:0000037
Papers: CML Hematopoietic Stem Cells Expressing IL2RAP Can Be Targeted by Chimeric Antigen Receptor-Engineered T Cells. Cancer research 2019 (PMID 30514753)
